Organism: Arabidopsis thaliana
Source: Gene Ontology annotations
Aspect: molecular function
Further genes annotated only to more specific terms: 2531
Evidence codes: IEA electronic annotation

Genes annotated directly (2):
- PCK1 (phosphoenolpyruvate carboxykinase 1): enables, IEA
- PCK2 (phosphoenolpyruvate carboxykinase 2): enables, IEA

GO term: purine nucleotide binding
Binding to a purine nucleotide, a compound consisting of a purine nucleoside esterified with (ortho)phosphate.
Identifier: GO:0017076
Parent terms: is a nucleotide binding
Child terms with annotated genes: guanyl nucleotide binding (257); adenyl nucleotide binding (2283); purine ribonucleotide binding (2396)
